Organism: Drosophila melanogaster
Source: Alliance of Genome Resources disease annotations
Evidence codes: IEA electronic annotation

Associated genes (1):
- aralar1 (aralar1): implicated, CEA (Mi{Trojan-GAL4.0}Aralar<MI07552-TG4.0>) PMID:38416643 | implicated via orthology, IEA based on SLC25A13 (Hsa)

Disease: neonatal-onset type II citrullinemia
A citrullinemia characterized by poor growth, intrahepatic cholestasis, and increased serum citrulline that has material basis in homozygous or compound heterozygous mutation in the SLC25A13 gene on chromosome 7q21.
Identifier: DOID:0070341
Synonyms: CDNI; neonatal citrullinemia; neonatal citrullinemias; neonatal intrahepatic cholestasis caused by citrin deficiency; NEONATAL INTRAHEPATIC CHOLESTASIS DUE TO CITRIN DEFICIENCY; neonatal-onset citrullinemia type 2
Parent terms: is a autosomal recessive disease; is a Citrullinemia Type 2
